PMC5189935-pmed.1002201.s013.xlsx-HR-HER2- Deletion-5Q33 3 ERBB2
Homo sapiens, Enrichr library Rummagene kinases

Study: PMC5189935
Set type: gene sets mined from supplementary tables of open-access papers
Resource: https://rummagene.com/

Genes (25):
- ADRA1B (adrenoceptor alpha 1B)
- ATP10B (ATPase phospholipid transporting 10B (putative))
- C1QTNF2 (C1q and TNF related 2)
- CCNG1 (cyclin G1)
- CCNJL (cyclin J like)
- FABP6 (fatty acid binding protein 6)
- GABRA1 (gamma-aminobutyric acid type A receptor subunit alpha1)
- GABRA6 (gamma-aminobutyric acid type A receptor subunit alpha6)
- GABRB2 (gamma-aminobutyric acid type A receptor subunit beta2)
- GABRG2 (gamma-aminobutyric acid type A receptor subunit gamma2)
- HMMR (hyaluronan mediated motility receptor)
- IL12B (interleukin 12B)
- MAT2B (methionine adenosyltransferase 2 non-catalytic beta subunit)
- NUDCD2 (NudC domain containing 2)
- PTTG1 (PTTG1 regulator of sister chromatid separation, securin)
- PTTG2 (pituitary tumor-transforming 2)
- PTTG3P (pituitary tumor-transforming 3, pseudogene)
- PWWP2A (PWWP domain containing 2A)
- RARS1 (arginyl-tRNA synthetase 1)
- RNF145 (ring finger protein 145)
- SLU7 (spliceosome associated SLU7)
- TENM2 (teneurin transmembrane protein 2)
- TTC1 (tetratricopeptide repeat domain 1)
- UBLCP1 (ubiquitin like domain containing CTD phosphatase 1)
- WWC1 (WW and C2 domain containing 1)
